Infantile-Onset Multisystem Neurologic, Endocrine, and Pancreatic Disease
Homo sapiens, Rat Genome Database disease ontology annotations

Identifier: DOID:9006461
Parent terms: is a pancreas disease; is a endocrine system disease; is a nervous system disease
Child terms with annotated genes: Infantile-Onset Multisystem Neurologic, Endocrine, and Pancreatic Disease 2 (1); Infantile-Onset Multisystem Neurologic, Endocrine, and Pancreatic Disease 1 (1)
Evidence codes: IAGP association of genotype and phenotype

Genes annotated directly (2):
- PTRH2 (peptidyl-tRNA hydrolase 2): IAGP from ClinVar
- YARS1 (tyrosyl-tRNA synthetase 1): IAGP from ClinVar PMID:25741868
